Organism: Rattus norvegicus
Source: SMPDB, Enrichment Map gene sets
Note: members projected from human orthologs

Genes (2):
Gpd1 Gpd2

Pathway: Glycerol Phosphate Shuttle
Identifier: SMP0000124
